# ABH and Lewis epitopes biosynthesis from type 1 precursor disaccharide

Organism: Homo sapiens
Source: Biocyc, Enrichment Map gene sets

Genes (6):
ABO, B3GALT1, B3GALT5, FUT2, FUT3, ST3GAL3

Identifier: PWY-7832
